# LMO7

Organism: Homo sapiens
Source: miEAA, miRTarBase mature

microRNAs (2):
- hsa-miR-16-5p
- hsa-miR-98-5p
